MP:0011083 lethality at weaning, complete penetrance
Mus musculus, Enrichr library MGI Mammalian Phenotype 2017

Set type: genes associated with a phenotype

Genes (45):
Atf2, Atp8a2, Bcl11b, Cacna1a, Cntn1, Cntnap1, Ctsd, Dab1, Dbi, Dnah5, Dock1, Dph1, Ednrb, Egr2, Ercc1, Ercc4, Fgfr3, Foxp3, Gabrb3, Gabrg2, Grid2, Hoxa2, Itpr1, Mmp14, Psap,
Myo5a, Neb, Pax5, Pax8, Plp1, Pmp22, Relb, Reln, Scn1b, Sirt6, Slc17a7, Slc5a1, Stambp, Stat1, Syt2, Tal2, Tarbp2, Tmeff2, Tshr, Zfp423
